# female meiosis chromosome segregation (GO:0016321)

Organism: Drosophila melanogaster
Source: FlyEnrichr library GO Biological Process GeneRIF
Set type: genes linked to the term through PubMed papers that mention both

Genes (9):
192347 Blm klar Klp61F koi mud sds22 sunn Top2
